Disease: Diamond-Blackfan anemia 5
Species: Xenopus laevis
Database: Alliance of Genome Resources disease annotations
Description: A Diamond-Blackfan anemia that has material basis in heterozygous mutation in the RPL35A gene on chromosome 3q29.
Identifier: DOID:0111883
Synonyms: DBA5; RPL35A-RELATED CONDITION; RPL35A-related Diamond-Blackfan anemia
Parent terms: is a autosomal dominant disease; is a Diamond-Blackfan anemia
Evidence codes: IEA electronic annotation

Associated genes (2):
- rpl35a.L (ribosomal protein L35a L homeolog): implicated via orthology, IEA based on RPL35A (Hsa)
- rpl35a.S (ribosomal protein L35a S homeolog): implicated via orthology, IEA based on RPL35A (Hsa)
